Organism: Homo sapiens
Source: INOH, ConsensusPathDB

Genes (6):
JAK2, JAK1, IL6, IL6R, STAT3, IL6ST

Pathway: IL-6 signaling
